Organism: Rattus norvegicus
Source: Rat Genome Database disease ontology annotations
Evidence codes: ISO sequence orthology

Genes annotated directly (1):
- Cacna1b (calcium voltage-gated channel subunit alpha1 B): ISO from OMIM; ISO from ClinVar PMID:16199547

Disease: Neurodevelopmental Disorder with Seizures and Nonepileptic Hyperkinetic Movements
An autosomal recessive severe neurologic disorder characterized by delayed psychomotor development with inability to walk or speak, early-onset refractory seizures, and nonepileptic hyperkinetic movement disorders, including myoclonus dystonia and dyskinesias. Patients require tube feeding.
Identifier: DOID:9001474
Synonyms: CACNA1B-RELATED CONDITION; CACNA1B-RELATED DISORDERS; NEDNEH
Parent terms: is a epilepsy; is a Neurodevelopmental Disorders
